# Nkx3-2 (NK3 homeobox 2)

Organism: Mus musculus
Source: RegNetwork

Targets (4):
Btrc, Ikbkb, Ikbkg, Pax1
